Organism: Caenorhabditis elegans
Source: WormBase anatomy annotations
Further genes annotated only to more specific terms: 327

Genes expressed here (9):
- lin-10 (Protein lin-10): WBPaper00060988
- fkh-6 (Forkhead transcription factor fkh-6): WBPaper00026839 | enriched, WBPaper00056826
- rnr-1 (Ribonucleoside-diphosphate reductase large subunit): WBPaper00026839
- arg-1 (Delta-like protein): partial, WBPaper00044669
- nhr-111 (Nuclear hormone receptor family member nhr-111): WBPaper00041200
- gvd-1 (Mediator of RNA polymerase II transcription subunit 21): WBPaper00066528
- lin-7 (Protein lin-7 homolog): WBPaper00060988
- ehn-3 (Zinc finger protein ehn-3): WBPaper00035549 | enriched, WBPaper00056826
- tra-1 (Sex-determining transformer protein 1): WBPaper00024274 | enriched, WBPaper00056826

Genes expressed here: enriched, WBPaper00056826 (2733):
aakg-1, aat-3, aat-9, abce-1, abcf-2, abhd-12, abhd-5.1, abhd-5.2, abts-4, abu-13, acaa-2, acbp-3, acbp-6, acc-1, acdh-10, acdh-11, acdh-5, acdh-6, acdh-7, ace-2, acl-11, acl-4, acp-1, acp-3, acr-10,
acr-19, acs-12, acs-17, acs-20, acsd-1, act-2, adsl-1, adss-1, adt-1, adt-2, aexr-3, afmd-1, afmd-2, age-1, agt-1, AH9.3, ahcy-1, ahsa-1, aip-1, aipl-1, aldo-2, alfa-1, alg-3, algn-10, alh-10,
alh-13, alh-3, alh-9, alkb-7, allo-1, ama-1, amdh-1, amn-1, amx-2, amx-3, anr-45, aos-1, apb-3, apc-11, aph-1, apm-1, apr-1, aprt-1, aptf-2, aqp-10, aqp-11, aqp-8, ard-1, ari-1.2, ari-1.3,
arid-1, arl-13, arl-5, arp-1, arrd-10, arrd-13, arrd-14, arrd-15, arrd-18, arrd-19, arrd-20, arrd-21, arrd-22, arx-6, asb-1, ascc-1, asm-1, asna-1, atat-2, ate-1, atg-10, atg-4.1, atg-4.2, athp-1, attf-2,
B0001.2, B0001.3, B0001.4, B0001.5, B0001.7, B0001.8, B0025.4, B0041.11, B0041.8, B0205.1, B0205.8, B0205.9, B0207.6, B0228.1, B0228.7, B0244.4, B0250.3, B0250.4, B0252.3, B0261.8, B0272.3, B0284.5, B0285.6, B0303.11, B0303.14,
B0303.7, B0348.10, B0353.1, B0393.8, B0432.10, B0432.8, B0432.9, B0454.5, B0454.6, B0457.16, B0457.19, B0457.4, B0457.6, B0464.6, B0491.6, B0495.7, B0511.6, B0545.4, B0546.3, B0546.4, B0563.8, B0564.2, bag-1, bcl-7, BE0003N10.6,
BE10.4, best-13, best-15, best-9, bgnt-1.1, bir-1, bli-2, bli-3, blmp-1, blos-7, blos-8, bra-1, brap-2, brp-1, bus-18, byn-1, C01A2.2, C01B10.11, C01C10.2, C01F1.5, C01G10.10, C01G10.9, C01G5.5, C01G6.3, C01H6.8,
C02B10.3, C02B8.6, C02F12.8, C02F5.14, C03B1.14, C03B1.3, C03H5.10, C04A11.5, C04H5.1, C05C10.2, C05C10.8, C05D11.5, C05D2.11, C05D9.7, C05E4.7, C05G5.1, C05G5.5, C06B3.7, C06B8.7, C06C3.4, C06E1.1, C06E2.5, C06E4.3, C06E4.6, C06E4.8,
C07B5.6, C07D8.6, C07E3.10, C07E3.8, C07E3.9, C07H6.2, C08E8.10, C09D4.1, C09D4.3, C09D4.4, C09D4.9, C09E7.8, C09F5.1, C09F9.7, C09G4.4, C09H10.4, C10A4.10, C10A4.13, C10A4.3, C10A4.7, C10C5.3, C10C6.11, C11H1.7, C11H1.9, C12D12.3,
C12D5.9, C12D8.21, C13B9.2, C13F10.7, C13G3.1, C14B1.2, C14B1.3, C14C11.7, C15C7.6, C15C8.7, C15H7.4, C16A3.2, C16A3.6, C16B8.4, C16C10.4, C16C10.8, C16C10.9, C17E4.11, C17E4.2, C17G1.5, C17G10.7, C17H11.2, C17H12.6, C18A3.3, C18D11.1,
C18E3.3, C18H9.5, C23F12.4, C23G10.2, C23G10.5, C23H3.2, C24H10.2, C24H10.3, C24H12.4, C25A1.16, C25D7.12, C25G4.2, C25H3.15, C25H3.16, C25H3.18, C26B2.2, C26B9.1, C26B9.3, C26E6.1, C26E6.12, C26F1.3, C27A12.4, C27B7.2, C27B7.6, C27B7.7,
C27D8.3, C28D4.10, C29E4.12, C29E4.15, C29E4.9, C29F7.3, C29F9.15, C29F9.5, C29F9.6, C29G2.2, C29G2.6, C30F12.5, C31C9.7, C31H2.3, C31H5.7, C32D5.12, C32E8.9, C33A11.2, C33A12.19, C33A12.3, C33B4.4, C33D9.3, C33D9.5, C33D9.9, C34B7.1,
C34D1.4, C34E10.9, C34E11.2, C34F6.7, C34H4.5, C35C5.10, C35C5.8, C35D10.8, C35E7.11, C35E7.2, C35E7.5, C36A4.11, C36B1.14, C36C9.10, C36E8.4, C37H5.13, C37H5.5, C39B10.3, C39B10.4, C39B5.2, C43E11.9, C43H6.4, C44C1.1, C44E12.1, C44E4.5,
C44H4.6, C45B11.7, C45G7.4, C45G9.14, C45G9.6, C46C2.2, C47B2.2, C47B2.9, C47D12.5, C47E8.11, C47E8.4, C47E8.9, C47G2.3, C47G2.4, C48B4.10, C48B4.13, C48B4.8, C48B4.9, C48D1.1, C49C3.3, C49C3.7, C49C3.8, C49F5.3, C49F8.1, C49G7.10,
C49H3.12, C49H3.16, C49H3.3, C49H3.4, C50B6.9, C50F2.2, C50F4.9, C50F7.3, C50F7.9, C50H2.4, C50H2.7, C51E3.6, C53C7.5, C53D6.6, C53H9.2, C54D10.13, C55A6.12, C55C3.1, C56C10.7, C56G2.9, caap-1, capg-1, car-1, cars-1, cars-2,
catp-1, ccep-97, ccr-4, cct-1, cct-2, cct-3, cct-4, cct-5, cct-6, cct-7, cct-8, cdc-25.1, cdc-25.2, cdc-26, cdc-37, cdc-48.2, cdc-6, cdd-2, cdk-12, cdk-2, cdl-1, cdr-7, cdt-1, cec-2, cec-5,
ced-1, ced-4, ced-5, ceeh-1, ceh-2, ceh-40, ceh-44, ceh-63, ceh-74, ceh-75, ceh-83, ceph-41, cest-1.1, cest-10, cest-17, cest-25, cest-27, cest-33, cfap-20, cfim-1, chdp-1, che-14, chil-24, chl-1, chmp-7,
chp-1, cif-1, cip-2A, cisd-1, cit-1.1, cka-1, ckb-3, ckb-4, cki-2, cks-1, cku-70, cku-80, clc-2, clc-5, clc-6, clc-7, clc-8, clec-181, clec-196, clec-78, clh-1, clp-7, clp-9, clpp-1, cls-2,
clsp-1, cnnm-5, cnx-1, coa-4, coa-5, coa-7, coel-1, cog-1, col-101, col-137, col-178, col-181, col-41, col-63, col-64, col-71, col-76, cox-11, cox-15, cox-17, cox-19, cpf-1, cpg-24, cpg-8, cpl-1,
cps-6, cpsf-1, cpsf-3, cpt-1, cpt-6, cra-1, cri-2, cri-3, crn-2, crn-4, crn-5, crp-1, csa-1, csn-2, cst-1, cst-2, ctf-18, ctg-1, cth-2, cua-1, cul-6, cutl-14, cutl-16, cutl-23, cutl-29,
cutl-6, cutl-9, cwf-19L1, cya-1, cyb-1, cyc-2.1, cyd-1, cye-1, cyh-1, cyk-3, cyn-2, cyn-5, cyn-6, cyn-7, cyp-13A10, cyp-13A2, cyp-13A3, cyp-14A5, cyp-25A3, cyp-25A6, cyp-31A1, cyp-31A2, cyp-33A1, cyp-33C9, cyp-33E1,
cyp-34A2, cyp-34A6, cysl-3, cytb-5.2, czw-1, D1005.t1, D1007.15, D1007.4, D1007.8, D1014.4, D1044.1, D1044.6, D1054.19, D1086.3, D1086.8, D2005.3, D2023.3, D2045.5, D2096.7, daam-1, daf-41, dao-3, dao-5, dap-1, dbd-11,
dbd-13, dbd-14, dbd-15, dbr-1, dbt-1, DC2.5, dcaf-13, dcar-1, dct-5, dct-8, ddi-1, ddx-17, ddx-23, decr-1.1, dep-1, depd-5, dgn-1, dgn-2, dhhc-3, dhhc-4, dhhc-9, dhps-1, dhrr-1, dhs-19, dhs-25,
dhs-27, dhs-6, die-1, dif-1, dis-3, djr-1.1, dkc-1, dkf-1, dlc-1, dlc-6, dnc-3, dnc-6, dnj-12, dnj-13, dnj-16, dnj-17, dnj-19, dnj-23, dnj-24, dnj-27, dnj-30, dohh-1, dom-3, dop-5, doxa-1,
dpf-4, dpf-7, dph-1, dph-2, dph-3, dph-5, dpy-1, dpy-14, dpy-17, dpy-18, dpy-19, dpy-28, dpy-31, drr-2, drsh-1, dtmk-1, duo-3, dus-2, duxl-1, dyf-19, dylt-1, dzpr-1, E01G6.2, E02H1.1, E03A3.10,
eaf-1, eak-7, ech-1.2, ech-3, ecps-1, edc-3, edc-4, EEED8.15, eef-1A.1, eef-1A.2, eef-1B.1, eef-1B.2, eef-1G, eef-2, eel-1, efhd-1, efk-1, efl-3, efsc-1, eftu-2, egl-1, egl-15, egl-43, egl-8, eif-2A,
eif-2gamma, eif-3.B, eif-3.C, eif-3.E, eif-3.F, eif-3.G, eif-3.H, eif-3.I, eif-3.L, eif-6, ekl-4, ekl-5, ekl-6, elf-1, elks-1, elo-1, elo-3, elof-1, elpc-3, elpc-4, elt-2, emb-30, eme-1, emg-1, emre-1,
endu-1, ent-1, ent-2, ent-6, enu-3.6, erg-28, ergo-1, erh-1, erh-2, eri-12, eri-5, eri-7, erp-44.3, etfm-1, ethe-1, eva-1, exc-15, exc-4, exc-5, exos-1, exos-7, exos-8, F01D4.5, F01D5.10, F01F1.14,
F02E9.10, F02E9.7, F07A11.10, F07A11.5, F07E5.5, F07F6.8, F08C6.5, F08G2.4, F09E10.1, F09E10.15, F09E10.7, F09F7.5, F10B5.2, F10D11.6, F10E7.5, F10E9.3, F10G7.5, F11A6.15, F11E6.8, F11F1.1, F11G11.5, F12A10.8, F12E12.12, F12E12.6, F12F6.1,
F13A2.1, F13A2.10, F13A2.4, F13A2.5, F13A2.9, F13A7.11, F13A7.12, F13B12.6, F13D11.4, F13H10.6, F14B4.1, F14B8.6, F14E5.8, F14F8.15, F14F9.3, F14F9.4, F14F9.8, F14H12.17, F14H12.6, F14H12.7, F15B10.3, F15D4.5, F15G9.1, F15H9.8, F16A11.1,
F16B12.6, F16B12.7, F16B4.2, F17A2.13, F17A9.4, F17C11.11, F17C11.12, F17C11.16, F17C8.7, F17C8.8, F17C8.9, F18A1.1, F18A1.10, F18C12.4, F18G5.6, F19B10.13, F19B10.4, F19B10.5, F19C6.3, F19C6.4, F19G12.10, F19G12.3, F19G12.4, F19G12.8, F19G12.9,
F20C5.5, F20C5.6, F20G2.2, F20G2.3, F20G2.7, F20G4.2, F21A3.3, F21A9.2, F21C3.7, F21F3.6, F21F3.7, F22E5.12, F22E5.13, F23A7.4, F23A7.8, F23B12.7, F23C8.1, F23C8.14, F23C8.3, F23C8.7, F23D12.10, F23F1.10, F23F12.12, F23F12.3, F25B3.4,
F25B3.5, F25B4.4, F25B5.3, F25E5.5, F25E5.8, F25F2.1, F25F8.1, F25H2.12, F25H5.7, F25H8.2, F26A1.9, F26F4.5, F26F4.6, F26G1.2, F28B12.1, F28B12.6, F28B3.10, F28H1.1, F28H6.6, F29A7.6, F29B9.1, F29D10.1, F29G6.1, F30A10.2, F30A10.9,
F30F8.10, F30F8.9, F31A3.5, F31B9.3, F31E3.2, F31E3.6, F31E9.6, F32B5.6, F32D1.7, F32D1.8, F32D8.3, F32D8.7, F32D8.8, F32E10.5, F32H2.11, F32H2.6, F33A8.7, F33D11.10, F33E2.5, F33G12.6, F33H2.3, F33H2.6, F34D10.3, F34D10.9, F34H10.4,
F35C11.3, F35H10.10, F35H10.5, F35H10.6, F36A2.10, F36A2.12, F36A2.2, F36D3.1, F37B12.1, F37B4.10, F37C12.10, F37C4.4, F38B2.2, F39H2.3, F40A3.2, F40F12.9, F40F8.1, F40F8.3, F40G9.17, F40H6.6, F41B4.3, F41B5.1, F42A10.9, F42C5.3, F43C1.7,
F43D2.6, F43G6.4, F44B9.8, F44E2.7, F44E7.3, F44F1.4, F44F1.5, F44F4.3, F45B8.5, F45D3.3, F45D3.4, F45E1.1, F45E1.4, F45E10.2, F45E12.6, F45E4.5, F46B6.9, F46C5.10, F46C8.8, F46F11.7, F47B10.8, F47B10.9, F47B7.6, F47B8.3, F47D12.9,
F47F2.1, F47G3.3, F48E8.2, F48E8.3, F48G7.10, F49D11.10, F52A8.1, F52B11.2, F52C9.3, F52D10.2, F52D2.7, F52H2.3, F53A2.3, F53A2.9, F53C3.8, F53E4.1, F53F1.3, F53F4.11, F53H4.4, F54A3.2, F54B11.5, F54B8.17, F54C4.4, F54D5.17, F54D5.5,
F54E7.9, F54H12.2, F54H12.5, F55B12.10, F55D12.1, F55D12.2, F55D12.5, F55G1.7, F55G11.1, F56A8.3, F56A8.4, F56A8.5, F56A8.9, F56B3.4, F56C11.5, F56C9.3, F56D2.5, F56H11.2, F57B9.1, F57F5.3, F58B3.4, F58B3.6, F58D2.5, F58D5.9, F58E2.3,
F58E2.4, F58G1.7, F59A3.2, F59B2.3, F59B2.8, F59B2.9, F59C6.18, F59E11.5, F59E11.6, F59E11.7, F59E12.1, F59E12.9, F59G1.4, faah-2, fahd-1, famh-136, fat-1, fat-2, fau-1, faxc-1, fbxa-120, fbxa-143, fbxa-145, fbxa-150, fbxa-153,
fbxa-179, fbxa-189, fbxa-2, fbxa-216, fbxa-23, fbxa-3, fbxa-49, fbxa-59, fbxa-63, fbxa-65, fbxa-67, fbxa-69, fbxa-72, fbxa-83, fbxa-90, fbxb-45, fbxb-72, fbxb-77, fbxc-19, fbxc-36, fbxc-39, fbxc-40, fbxc-42, fbxc-50, fbxc-52,
fbxc-57, fbxc-6, fbxl-5, fbxo-11.2, fhod-1, fib-1, figo-1, fkb-2, fkb-4, fkb-6, fkb-7, fkb-8, flad-1, flh-3, fln-2, flp-11, fmo-5, fnci-1, fos-1, fpn-1.2, frm-2, frpr-13, frpr-8, fubl-2, gadr-6,
gakh-1, gale-1, gbh-1, gck-4, gcl-1, gclm-1, gcn-1, gcs-1, gda-2, gei-14, gex-2, gex-3, gfm-1, gfrp-1, ghi-1, gid-1, gid-7, gid-8, gip-2, git-1, glam-1, glb-23, glb-28, glb-33, glc-1,
gld-2, gldi-1, glit-1, glna-1, glna-3, glod-4, glt-4, glt-5, glt-7, gly-10, gly-6, gly-8, gnrr-1, gop-2, gpa-8, gpa-9, gpaa-1, gpcp-2, gpdh-1, gpr-2, grd-12, grd-7, grl-3, grsp-3, grwd-1,
gsr-1, gst-1, gst-42, gst-43, gtap-2, gtbp-1, gtf-2E1, gtf-2H4, gtnt-4, gtnt-51, gtnt-58, gur-3, gut-2, H03G16.1, H04D03.4, H05C05.1, H05C05.2, H05L14.2, H06I04.3, H08J19.1, H09G03.1, H10D12.2, H10E21.1, H12D21.10, H16D19.4,
H16D19.5, H16D19.6, H16D19.7, H20E11.3, H20J04.4, H32K16.2, H35N09.2, H41C03.1, hadb-1, hal-3, ham-1, ham-3, hat-1, hcp-3, hda-1, hda-11, hda-3, hda-5, hecd-1, hen-1, henn-1, hex-2, hhat-2, hil-2, hil-7,
hinf-1, hir-1, his-1, his-10, his-11, his-12, his-13, his-14, his-15, his-16, his-17, his-18, his-19, his-2, his-20, his-21, his-22, his-24, his-25, his-26, his-27, his-28, his-29, his-3, his-30,
his-31, his-32, his-33, his-34, his-39, his-4, his-41, his-42, his-43, his-44, his-45, his-46, his-47, his-48, his-49, his-5, his-50, his-51, his-52, his-53, his-54, his-55, his-56, his-57, his-58,
his-59, his-6, his-60, his-61, his-62, his-63, his-64, his-65, his-66, his-68, his-7, his-72, his-73, his-8, his-9, hlb-1, hlh-33, hmg-11, hmg-20, hmg-4, hmg-5, hog-1, homt-1, hpd-1, hphd-1,
hpl-2, hrg-4, hrg-9, hrpf-2, hrpr-1, hse-5, hsp-1, hsp-110, hsp-16.1, hsp-16.11, hsp-16.2, hsp-16.41, hsp-16.48, hsp-16.49, hsp-4, hsp-6, hsp-70, hsp-90, htz-1, hum-1, hum-2, iars-1, icd-1, icd-2, icl-1,
icpp-55, idh-2, ifbp-1, ife-1, ife-2, ife-4, iff-2, igcm-2, igcm-3, igdb-1, igdb-2, igdb-3, ilcr-1, imb-3, imp-1, imph-1, ina-1, inft-2, ins-11, ins-14, ins-35, ints-6, ints-9, inx-12, inx-13,
inx-5, inx-7, inx-8, inx-9, ipla-3, ippk-1, irg-2, irk-2, irld-34, iscu-1, isw-1, ivns-1, jac-1, JC8.7, jmjd-1.2, jmjd-3.2, jud-4, K01A2.5, K01G5.10, K02A2.5, K02C4.2, K02C4.5, K02C4.8, K02D10.4, K02D10.8,
K02E10.6, K02E11.5, K02E7.10, K02E7.12, K02E7.5, K02E7.6, K02F2.11, K02G10.15, K03B4.1, K03B4.2, K03B8.8, K03D3.2, K03H9.3, K04C1.2, K04C2.2, K04C2.7, K04G2.7, K04G2.9, K04H4.5, K05B2.2, K05C4.3, K05C4.7, K05C4.9, K06B9.6, K06H7.1,
K06H7.2, K07A1.10, K07A1.13, K07A1.15, K07B1.4, K07C5.3, K07E3.1, K07F5.15, K08B5.1, K08C7.4, K08D12.3, K08D8.5, K08D9.4, K08E4.2, K08E4.3, K08E7.8, K08F9.4, K08H2.4, K09A9.8, K09B11.4, K09C4.7, K09C4.9, K09E4.4, K09E9.3, K09E9.5,
K09H9.8, K10B3.1, K10D3.6, K10D3.9, K11D12.12, K11H12.1, K12H4.3, K12H4.6, K12H6.12, K12H6.6, kat-1, kbp-4, kin-3, kin-31, kin-35, kle-2, kup-1, kvs-1, lab-2, lact-2, lag-2, lam-3, lars-1, lat-1, lat-2,
lbp-4, lbp-7, ldp-1, lec-12, lec-4, lect-2, leo-1, lep-5, let-383, let-418, let-611, let-721, lfe-2, lgc-1, lgl-1, lhpp-1, lias-1, lid-1, lido-1, lido-6, lin-17, lin-22, lin-25, lin-26, lin-29,
lin-35, lin-37, lin-46, lin-49, lin-53, lin-61, linc-116, linc-42, linc-43, linc-6, linc-7, linc-85, lips-10, lips-7, lir-1, lir-2, lit-1, lmbr-1, lmd-1, lnp-1, lon-1, lpd-2, lpd-6, lpd-7, lpr-1,
lron-8, lron-9, lsm-8, lst-1, ltah-1.1, ltd-1, M01B2.10, M01E5.2, M01F1.9, M02D8.3, M03A1.8, M04C9.1, M04F3.4, M05D6.1, M05D6.10, M05D6.8, M05D6.9, M142.5, M142.8, M163.1, M60.7, M79.2, maa-1, mab-31, mab-7,
mac-1, mag-1, mak-2, map-1, map-2, maph-1.3, maph-9, marc-4, mars-1, math-43, mboa-1, mboa-3, mca-1, mca-2, mcm-6, mct-3, mct-6, mdt-1.2, mdt-11, mdt-17, mdt-18, mdt-26, mdt-31, mec-15, mel-26,
mel-32, melo-2, memb-1, memi-3, memo-1, mes-1, mes-3, mes-4, met-2, metl-1, metl-18, metl-9, mex-3, mig-10, mig-13, mig-2, mig-5, misc-1, mks-5, mlc-7, mltn-1, mml-1, mms-19, moa-2, moag-4,
moc-5, moe-3, mog-2, mom-1, mpk-2, mpst-3, mrg-1, mrp-2, mrpl-10, mrpl-21, mrpl-34, mrpl-37, mrpl-39, mrpl-41, mrpl-54, mrps-12, mrps-14, mrps-22, mrrf-1, mrt-2, mspn-1, mthf-1, mtm-10, mtrf-1L, mttu-1,
mtx-1, mus-101, mut-14, mut-7, mxl-2, mys-4, nac-2, nadk-2, nap-1, nape-2, nas-30, nas-32, nas-39, nas-4, nas-6, nas-7, natc-2, natc-3, ncam-1, ncr-1, ncr-2, ndab-2, ndc-80, ndk-1, ndx-2,
ndx-9, nep-12, nfm-1, nfs-1, nft-1, nfx-1, nfya-1, nfyb-1, nfyc-1, ngp-1, nhl-2, nhr-10, nhr-101, nhr-102, nhr-104, nhr-105, nhr-107, nhr-11, nhr-112, nhr-114, nhr-116, nhr-119, nhr-12, nhr-120, nhr-122,
nhr-125, nhr-129, nhr-13, nhr-130, nhr-132, nhr-135, nhr-136, nhr-139, nhr-14, nhr-140, nhr-143, nhr-144, nhr-146, nhr-148, nhr-151, nhr-152, nhr-156, nhr-161, nhr-162, nhr-163, nhr-167, nhr-168, nhr-17, nhr-170, nhr-180,
nhr-183, nhr-184, nhr-193, nhr-194, nhr-195, nhr-203, nhr-206, nhr-208, nhr-211, nhr-212, nhr-22, nhr-228, nhr-243, nhr-25, nhr-256, nhr-263, nhr-274, nhr-282, nhr-286, nhr-287, nhr-35, nhr-4, nhr-42, nhr-43, nhr-47,
nhr-5, nhr-57, nhr-62, nhr-64, nhr-70, nhr-76, nhr-78, nhr-80, nhr-84, nhr-85, nhr-86, nhr-87, nhr-91, nhr-92, nhr-94, nhr-96, nhx-4, nid-1, nipi-4, nlp-3, nlp-47, nlp-76, nlp-82, nlp-88, nmad-1,
nmgp-1, nnt-1, noah-1, nobh-1, noca-1, nog-1, nol-53, nol-56, nol-58, nol-9, npax-1, npp-12, npp-22, npp-24, npp-3, npp-4, npp-6, npp-8, npp-9, npr-22, npr-30, npr-45, nra-1, nra-4, nrde-1,
nrde-3, nrf-6, nrfl-1, nse-4, nsph-2, nssp-2, nssp-25, nssp-36, nssp-44, nssp-7, nst-1, nstp-1, nsun-2, nta-1, ntl-2.2, ntl-3, nuaf-1, nubp-1, nucl-1, nyn-1, oac-46, oac-51, oac-7, obr-2, ocam-1,
oct-2, ogdh-2, ola-1, orai-1, orc-2, osm-1, osm-3, osm-6, osm-7, osta-2, otub-3, otub-4, pab-1, pak-1, pals-31, pam-1, pamn-1, panl-2, parn-2, parp-2, pas-1, pas-5, paxt-1, pbs-1, pbs-2,
pcm-1, pcmd-1, pcyt-2.1, PDB1.1, pdcd-2, pde-2, pdi-1, pdzd-8, peb-1, pek-1, penr-1, pept-3, perm-5, pes-1, pes-5, pes-7, pezo-1, pfd-5, pfn-1, pgap-1, pgp-2, pgph-1, pgph-2, pgph-3, phb-1,
phdh-1, pho-10, pho-9, picd-1, pid-3, pigb-1, pigc-1, pigm-1, pigo-1, pigw-1, pigx-1, piki-1, pir-1, pix-1, pkg-2, pkhm-2, plag-15, plc-2, plc-3, plin-1, plp-1, plp-2, plpp-1.3, plr-1, pmk-1,
pmk-2, pmpl-1, pms-2, pmt-1, pnc-1, pno-1, pole-2, pole-3, polg-1, pot-1, ppfr-2, pph-1, pph-4.1, ppm-1.G, pqn-54, pqn-59, pqn-92, praf-3, prdm-14, prdx-6, pri-1, prmn-1, prmt-1, pro-2, prp-4,
prp-8, prps-1, prx-11, prx-12, pst-1, pst-2, pstk-1, ptc-1, ptc-2, ptd-2, ptp-2, ptps-1, ptr-10, ptr-12, ptr-13, ptr-14, ptr-16, ptr-18, ptr-21, ptr-23, ptr-4, ptr-8, puf-12, pugs-9, pus-1,
pwp-1, pxf-1, pygo-1, pyk-2, pyr-1, qars-1, qdpr-1, R02D3.8, R02F11.1, R02F11.2, R03H10.6, R03H10.7, R04B5.5, R05D3.12, R05D3.3, R05D3.8, R05D3.9, R05D7.2, R05F9.9, R05G6.5, R05H10.3, R05H5.4, R06A10.4, R06C7.2, R06C7.6,
R07B7.10, R07B7.9, R07E5.15, R07E5.5, R07E5.6, R07G3.8, R08C7.12, R08D7.7, R08E3.3, R08F11.1, R102.4, R107.5, R10D12.8, R10E11.9, R10E4.9, R10E9.2, R10E9.3, R10H1.1, R11.3, R119.3, R119.5, R11A5.3, R11D1.1, R11E3.1, R11G1.2,
R11G1.7, R12C12.9, R148.5, R151.1, R160.3, R166.2, R186.3, R186.8, rab-33, rab-6.1, rab-6.2, rabr-1, rack-1, rad-54.L2, ran-2, rars-1, ras-2, rba-1, rbm-12, rbm-17, rbm-26, rbm-28, rbm-3.2, rbm-34, rbmx-2,
rde-12, rei-1, repo-1, rev-1, rfc-2, rfc-4, rfip-2, rfp-1, rga-1, rga-8, rgs-1, rgs-5, rheb-1, rhgf-2, rhr-1, rhy-1, riok-2, riok-3, rmd-1, rmd-2, rml-4, rml-5, rnf-1, rnf-113, rnf-145,
rnh-1.2, rnp-3, rnp-4, rnr-2, rnst-2, rpa-2, rpa-4, rpb-10, rpb-12, rpb-3, rpb-5, rpb-6, rpb-7, rpb-8, rpb-9, rpc-1, rpi-2, rpia-1, rpl-10a, rpl-10L, rpl-11.1, rpl-11.2, rpl-12, rpl-13, rpl-13A,
rpl-14, rpl-15, rpl-17, rpl-18, rpl-18A, rpl-19, rpl-21, rpl-22, rpl-23, rpl-23A.1, rpl-23A.2, rpl-24, rpl-26, rpl-27, rpl-27A, rpl-28, rpl-29, rpl-3, rpl-30, rpl-31, rpl-32, rpl-34, rpl-35, rpl-35A, rpl-36,
rpl-36A, rpl-37.1, rpl-37.2, rpl-37A, rpl-38, rpl-39, rpl-4, rpl-41.1, rpl-41.2, rpl-5, rpl-6, rpl-7, rpl-7A, rpl-8, rpl-9, rplp-0, rplp-1, rplp-2.1, rplp-2.2, rpm-1, rpms-1, rpn-1, rpn-11, rpn-3, rpn-5,
rpn-6.2, rpn-9, rpoa-1, rpoa-12, rpoa-2, rpoa-49, rpom-1, rps-10, rps-11, rps-12, rps-13, rps-14, rps-15, rps-15A, rps-16, rps-17, rps-18, rps-19, rps-2, rps-20, rps-21, rps-23, rps-24, rps-25, rps-26,
rps-27, rps-27A, rps-28, rps-29, rps-3, rps-3A, rps-4, rps-5, rps-6, rps-7, rps-8, rps-9, rpsa-1, rpt-4, rrf-1, rrf-2, rrp-1, rrp-8, rrsr-1, rsl-24D1, rsp-7, rtcb-1, ruvb-1, ruvb-2, sacy-1,
sago-1, sahd-1, sam-4, sao-1, sap-49, sars-1, sart-3, sas-1, sas-6, scav-2, scp-1, scrm-1, scrm-4, sdc-1, sdz-27, sec-20, sec-61.B, sedl-1, sel-2, sel-7, selt-1.1, sesn-1, set-13, set-15, set-16,
set-19, set-20, set-26, set-6, sex-1, sft-1, sftb-1, sfxn-1.5, shc-2, shk-1, shn-1, sig-7, sin-3, sir-2.3, ska-1, skat-1, skp-1, skpo-2, skr-16, skr-19, skr-20, skr-21, slc-25A29, slc-25A32, slc-25A37,
slc-28.2, slc-36.3, slc-36.4, slc-46A, slc-9B.2, slcf-2, sld-5, slmp-1, slrp-1, slx-1, sma-1, sma-10, smc-3, smi-1, smo-1, smp-2, smvt-1, snap-1, snf-3, snfc-5, snpc-4, snr-1, snr-2, snr-3, snr-4,
snr-5, snr-6, snrp-27, snrp-40.2, snu-13, soc-1, sod-2, sod-3, sod-4, sod-5, sol-2, sop-2, spch-1, spch-2, spch-3, spd-1, spds-1, spe-36, spe-51, spe-54, sph-1, spi-1, spig-16, spin-1, spin-4,
spr-2, spr-3, sprp-4, sptf-2, sptl-3, sqd-1, srab-4, srd-35, sre-16, srf-2, srg-34, srh-2, srh-71, srlf-31, srsy-2, srt-42, srw-1, srx-85, ssup-72, stg-1, sti-1, stip-1, sto-1, str-147, str-148,
str-183, str-253, sucg-1, sul-1, sulp-3, sulp-4, suox-1, sup-17, sup-36, sur-2, suro-1, swd-2.2, swsn-2.2, swsn-3, swsn-6, swsn-9, swt-4, syp-3, sys-1, syx-3, T01B7.5, T01C3.11, T01H3.3, T02G5.14, T02G5.15,
T02G5.3, T02H6.1, T03E6.8, T03E6.9, T03F1.6, T04A6.2, T04C12.11, T04C12.14, T04C4.3, T04D1.2, T04D3.1, T04G9.4, T05A7.1, T05A8.7, T05C12.8, T05F1.13, T05F1.4, T05G5.1, T05H4.11, T06A10.2, T06D4.2, T06E6.1, T06E6.10, T06G6.4, T06G6.5,
T06G6.6, T07A5.7, T07A9.14, T07D3.9, T07E3.4, T07F12.1, T07G12.8, T08G5.3, T09B4.4, T09B4.6, T09B9.1, T09B9.4, T09F3.4, T09F5.12, T10B11.5, T10B5.10, T10B5.2, T10B5.3, T10E9.1, T10E9.2, T10E9.8, T10F2.2, T11B7.2, T12B3.2, T12D8.10,
T12G3.2, T12G3.4, T13F2.6, T13F3.8, T13G4.4, T14B4.5, T14F9.2, T14G10.8, T16G12.4, T16G12.6, T16G12.8, T17H7.7, T19B10.5, T19C4.1, T19E7.6, T20B12.3, T20B12.7, T20F5.5, T20F5.6, T20F5.7, T21C12.8, T21D12.7, T21E8.4, T21G5.2, T21H3.5,
T22B2.3, T22B3.3, T22B7.4, T22C8.4, T22D1.17, T22F3.2, T22G5.3, T22H9.1, T23B12.5, T23B3.1, T23B3.2, T23B5.4, T23C6.4, T23D8.3, T23F2.5, T23F6.5, T23G7.3, T24C12.1, T24C12.3, T24C4.2, T24C4.3, T24C4.5, T24D1.2, T24E12.10, T24E12.11,
T24E12.2, T24E12.3, T25B9.1, T25F10.3, T25G12.11, T25G3.3, T26A8.4, T26C12.1, T26E3.4, T27A1.1, T28C6.8, T28D9.1, T28F2.2, T28F4.3, T28F4.4, taf-10, taf-11.1, taf-13, taf-2, taf-5, tag-124, tag-151, tag-267, tag-275, tag-294,
tag-340, tag-52, tag-89, tag-96, tank-1, tars-1, tba-1, tbc-17, tbca-1, tbg-1, tbp-1, tcl-2, tct-1, tes-1, tgt-2, thoc-3, thoc-7, tif-1A, tir-1, tkr-2, tli-1, tlp-1, tmc-2, tmem-131, tmem-132,
tmem-135, tmem-39, tns-1, tnsl-1, toe-1, toh-1, top-3A, tpra-1, tps-2, tpst-1, tra-3, trap-3, trcs-2, tre-2, tre-5, tres-1, trip-4, trm-1, trm-2A, trm-61A, trmt-10C.1, trmt-6, trpa-1, trpp-12, trr-1,
trul-1, trx-2, try-12, try-3, tsen-34, tsp-15, tsp-17, tsp-7, tsp-9, tsr-2, ttll-12, ttm-1, ttr-20, tts-1, ttx-3, twk-1, twk-22, twk-25, twk-32, twk-45, twk-5, txbp-3, txdc-12.1, txdc-12.2, tyr-1,
ubc-15, ubc-20, ubc-22, ubh-3, ubq-2, ubr-5, ubxn-1, ugt-19, ugt-20, ugt-23, ugt-29, ugt-55, ugt-60, ugt-64, ulp-3, ulp-4, umps-1, unc-101, unc-105, unc-112, unc-119, unc-23, unc-30, unc-34, unc-55,
unc-61, unc-85, unc-94, upb-1, upp-1, urb-1, uri-1, usp-4, usp-48, utp-11, utp-20, utx-1, vab-1, vab-10, vab-19, vab-23, vang-1, VB0393L.2, VC5.2, vet-2, vig-1, viln-1, vps-2, vps-29, vps-50,
vps-51, vrk-1, vrp-1, W01A11.1, W01A8.2, W01A8.8, W01C8.5, W02A2.9, W02B3.4, W02F12.2, W02F12.4, W03F9.1, W03F9.4, W04A8.4, W05B2.3, W05E10.2, W05F2.4, W05F2.7, W05H9.2, W05H9.4, W06B4.2, W06D11.1, W06D4.3, W06G6.12, W06G6.21,
W07E11.1, W08E12.7, W09C5.1, wac-1.2, wapl-1, wars-1, wdr-12, wdr-4, wrk-1, wrm-1, wrt-1, wrt-10, xpa-1, xpd-1, xpg-1, xpo-1, xpo-2, xpo-3, xrn-2, Y102A5C.6, Y105C5A.1268, Y105C5A.14, Y105C5A.508, Y105C5B.19, Y105C5B.23,
Y105E8A.13, Y105E8A.14, Y105E8A.34, Y105E8B.6, Y105E8B.7, Y106G6G.2, Y106G6G.4, Y106G6H.14, Y106G6H.16, Y108G3AL.10, Y113G7B.15, Y116A8C.10, Y116A8C.25, Y116A8C.27, Y116A8C.29, Y11D7A.7, Y13C8A.4, Y14H12B.1, Y15E3A.5, Y17G7B.17, Y22D7AL.6, Y22D7AR.6, Y23H5A.2, Y23H5A.8, Y24F12A.1,
Y25C1A.13, Y26E6A.3, Y32B12A.5, Y32B12C.1, Y32F6A.6, Y32G9B.1, Y32H12A.7, Y34D9A.7, Y37A1A.3, Y37A1A.4, Y37A1B.7, Y37D8A.4, Y37D8A.6, Y37E11AM.2, Y37E11AM.3, Y37E11B.5, Y37H9A.1, Y38E10A.22, Y38F2AR.12, Y38H6C.15, Y38H6C.16, Y38H6C.9, Y38H8A.1, Y39B6A.42, Y39C12A.9,
Y39E4B.5, Y39G8B.2, Y39H10B.2, Y40B1B.7, Y40C5A.4, Y41C4A.7, Y42A5A.1, Y43B11AR.3, Y43D4A.5, Y43D4A.6, Y43E12A.2, Y43F8B.2, Y43F8B.9, Y44E3A.1, Y44F5A.1, Y45F10D.7, Y45F3A.9, Y45G5AM.7, Y45G5AM.9, Y46G5A.43, Y46G5A.6, Y47D3A.1, Y47G6A.21, Y47G6A.22, Y47G6A.3,
Y47G7B.2, Y48A6B.3, Y48A6C.2, Y48E1C.4, Y48G10A.1, Y48G1C.6, Y48G8AL.13, Y48G8AL.7, Y49A3A.3, Y49F6B.2, Y49G5B.1, Y50D4A.1, Y50D7A.10, Y51A2D.21, Y52B11A.10, Y52B11A.14, Y52B11A.19, Y52B11A.3, Y53C10A.6, Y53C12B.1, Y53C12B.7, Y53F4A.2, Y53F4B.14, Y53G8AR.5, Y53G8B.1,
Y53H1A.7, Y54E10A.10, Y54E10A.6, Y54E10BR.2, Y54E5A.5, Y54F10AR.2, Y54G11A.4, Y54G11A.7, Y54G2A.19, Y54G2A.21, Y54G2A.40, Y54G9A.9, Y54H5A.2, Y55F3AM.13, Y55F3C.9, Y56A3A.33, Y57G11A.4, Y57G11C.14, Y57G7A.1, Y58A7A.3, Y58A7A.4, Y59A8B.25, Y59A8B.8, Y59E1B.1, Y59E9AL.36,
Y62E10A.19, Y62H9A.15, Y62H9A.7, Y65B4BL.1, Y65B4BM.2, Y66D12A.24, Y67A10A.14, Y67D8A.10, Y67D8B.2, Y67D8C.9, Y67H2A.10, Y6B3B.1, Y6B3B.9, Y6D1A.1, Y6D1A.2, Y70C5B.1, Y71F9AL.12, Y71F9AR.4, Y71F9B.1, Y71F9B.9, Y71G12B.25, Y71H2AM.3, Y71H2B.5, Y71H2B.8, Y73B3A.18,
Y73B6A.1, Y73B6BL.29, Y73C8B.1, Y73C8B.2, Y73C8B.3, Y73F8A.13, Y74C10AL.2, Y74C9A.6, Y75B12B.11, Y75B7B.1, Y75B8A.23, Y75B8A.6, Y77E11A.12, Y7A5A.2, Y7A9A.79, Y80D4G.1, Y81G3A.4, Y87G2A.1, Y87G2A.2, Y87G2A.25, Y94H6A.10, Y94H6A.12, Y94H6A.5, Y95D11A.1, Y97E10AL.1,
Y97E10AR.3, yars-1, ZC123.1, ZC13.1, ZC13.2, ZC132.10, ZC132.3, ZC190.4, ZC204.14, ZC21.10, ZC239.22, ZC239.3, ZC239.6, ZC317.1, ZC373.5, ZC416.2, ZC443.2, ZC47.11, zfp-2, zfr-1, zhit-2, zif-1, zig-3, zig-7, zip-11,
zip-12, zip-2, zip-4, zip-9, zipt-2.2, ZK1010.2, ZK1067.3, ZK1098.2, ZK1098.3, ZK1098.6, ZK1127.3, ZK1127.5, ZK1128.7, ZK1236.1, ZK1290.14, ZK1290.5, ZK1320.5, ZK1321.1, ZK180.8, ZK265.11, ZK285.2, ZK353.9, ZK354.9, ZK402.3, ZK402.5,
ZK418.10, ZK470.14, ZK484.3, ZK512.2, ZK632.14, ZK632.4, ZK637.4, ZK637.6, ZK643.2, ZK643.9, ZK673.4, ZK686.2, ZK688.7, ZK688.9, ZK792.1, ZK809.9, ZK856.4, ZK858.5, ZK899.7, ZK930.4, ZK930.5, ZK930.6, ZK945.4, znf-593, znf-622,
znfx-1, ztf-13, ztf-16, ztf-23, ztf-26, ztf-8, zyg-1, zyg-9

Structure: somatic gonad precursor
any of two cells that generate all somatic tissues of the gonad proper (i.e. ovary or testis ) and genital ducts (e.g. uterus, vas deferens).
Identifier: WBbt:0007854
Parent terms: is a blast cell; part of gonadal primordium
Child terms with annotated genes: Z4 (800); Z1 (800)
